Intestinal Pseudo-Obstruction
Homo sapiens, DisGeNET, all sources

UMLS: C0021847
Class: Disease or Syndrome

Score 0.3 or more (2):
- CLMP (CXADR like cell adhesion molecule)
- FLNA (filamin A)

Score 0.1 to 0.3 (15):
- PTEN (phosphatase and tensin homolog)
- NUP35 (nucleoporin 35)
- ACTG2 (actin gamma 2, smooth muscle)
- BRCA1 (BRCA1 DNA repair associated)
- BRCA2 (BRCA2 DNA repair associated)
- CDKN2A (cyclin dependent kinase inhibitor 2A)
- IDS (iduronate 2-sulfatase)
- KRAS (KRas proto-oncogene, GTPase)
- SMAD4 (SMAD family member 4)
- POLG (DNA polymerase gamma, catalytic subunit)
- RAD21 (RAD21 cohesin complex component)
- TP53 (tumor protein p53)
- PALLD (palladin, cytoskeletal associated protein)
- TWNK (twinkle mtDNA helicase)
- PALB2 (partner and localizer of BRCA2)

Score below 0.1, mostly text-mined (15):
- FAS (Fas cell surface death receptor)
- BGLAP (bone gamma-carboxyglutamate protein)
- CEACAM1 (CEA cell adhesion molecule 1)
- CCR3 (C-C motif chemokine receptor 3)
- CRYGD (crystallin gamma D)
- GDNF (glial cell derived neurotrophic factor)
- HGF (hepatocyte growth factor)
- TLX2 (T cell leukemia homeobox 2)
- L1CAM (L1 cell adhesion molecule)
- KITLG (KIT ligand)
- MT-TL1 (mitochondrially encoded tRNA leucine 1 (UUA/G))
- RET (ret proto-oncogene)
- CCL11 (C-C motif chemokine ligand 11)
- SDHD (succinate dehydrogenase complex subunit D)
- PHOX2B (paired like homeobox 2B)
